# Conventional T(Tconv) cell, Peripheral blood

Organism: Homo sapiens
Source: CellMarker 2.0
Tissue: Peripheral blood
Condition: normal

Marker genes (6):
- FOXP3 (forkhead box P3): experiment (PMID 35196398)
- IL2RA (interleukin 2 receptor subunit alpha): reported as CD25; experiment (PMID 35196398)
- IL7R (interleukin 7 receptor): reported as CD127; experiment (PMID 35196398)
- TRAT1 (T cell receptor associated transmembrane adaptor 1): reported as TRIM; experiment (PMID 35196398)
- ITGA4 (integrin subunit alpha 4): experiment (PMID 35196398)
- IKZF2 (IKAROS family zinc finger 2): experiment (PMID 35196398)

Papers: Distinguishing activated T regulatory cell and T conventional cells by single-cell technologies. Immunology 2022 (PMID 35196398)
